NFYB (nuclear transcription factor Y subunit beta)
Homo sapiens, ChEA3 tissue library, adipose

Content: genes co-expressed with the factor in samples of this tissue

Co-expressed genes (300):
PCNP, MORF4L1, DYNLT3, SMARCE1, CNOT8, TMEM167B, RYK, UBL3, FEZ2, MEAF6, CHMP2B, SMNDC1, EMC2, TSN, SEPTIN7, PGRMC2, SLC35B3, ADH5, CLDND1, CMPK1, CTSO, ATG4C, FBXL3, RAP1B, HPF1,
SRP9, AIDA, UBXN4, CCNY, LAPTM4A, PTGES3, SLC35A1, ARLN, C11orf58, SH3BGRL, BMI1, SEC63, ANKRD49, LEPROT, SLU7, REEP5, HMGN4, SSB, KATNA1, PLS3, KRCC1, LAMTOR3, NDFIP1, TDP2, CREBL2,
PLSCR4, THAP12, SGCB, NCBP2, TM9SF3, RWDD3, METTL14, VAMP4, RNF146, TSLIG3B, HMGB1, PLEKHF2, SACM1L, RFXAP, LSM14A, TBC1D15, RPL22, HNRNPH2, CAPZA2, JAZF1, HSD17B11, LMBRD1, LRRCC1, SPCS2, SUMO2,
SKP1, SMIM30, BDH2, EAPP, RBM3, TOMM20, SEC62, FAM8A1, PCMTD2, BNIP2, ZFAND1, GABPA, NEK7, TMEM50A, CFL2, HNMT, ZDHHC6, SREK1IP1, NDUFA5, PHF10, SYPL1, RSL24D1, PPP2CB, URI1, NXT2,
UBE2J1, MARCHF5, UBTD2, FANCL, WBP4, RAB14, UBE2B, SBDS, IGIP, RNF139, TMEM50B, DORIP1, RAB2A, ZNF25, PPP1CB, SUMO1, PPP2R5C, FAR1, ARL15, AP1S2, MSRB3, AZI2, SLC66A3, ZRANB2, SRSF8,
SELENOF, BORCS7, TRAPPC6B, ZMYND11, SEPTIN10, C4orf33, ZCCHC10, SRI, C1orf52, UFL1, NMI, CGRRF1, FBXO4, OSBPL9, CGGBP1, GOLGA7, CLEC2B, ATP6AP2, DNAJC8, DDX1, JRKL, CCDC25, KBTBD3, AC069282.6, EFEMP1,
FBXO3, POLR2M, PNRC2, CEP57, FZD6, CHMP3, DIPK1A, MAP3K7, UBA3, MBIP, MOB4, ZDHHC17, EID1, VAMP3, ACTR6, CALM2, SYF2, CHURC1, TIA1, TTF1, OSER1, SETD3, FYTTD1, ZNF449, VAMP7,
BCAP29, SERINC1, LSM8, MYL12B, GIPC2, RAB28, CEP120, TAF7, TTC32, NR2C1, RABL3, CCDC82, PJVK, PPP2R3C, DYNC1I2, CCDC121, ARL8B, ETAA1, USP12, EEF1AKMT2, IFT52, MRFAP1L1, SCFD1, UBA5, CLIC2,
RHOQ, PAIP1, ARL1, ANAPC4, VPS29, MYL12A, ZBTB14, RAB18, PPCS, TRMT13, PSMC6, SAP30L, ZNF10, RAB4A, NUP54, HBP1, IER3IP1, H3-3A, RHOBTB1, PEX2, UNC50, ORMDL1, RPL15, DHX40, VPS26A,
ARL14EP, UBE2V2, LRRC40, HEBP1, RALA, CNEP1R1, RPL7, TMEM126B, GABARAPL2, TPRG1L, IKZF5, EXOSC9, PRKAA1, PCMTD1, OCIAD1, TCEA1, PCGF5, CBX3, IQCB1, CCDC112, VCPKMT, RIOK3, ADK, SNRNP48, TTC33,
THOC7, SAP18, MIMS2, CEBPG, CAMLG, TANK, TMEM47, CDC16, TMX3, IFNGR1, CHMP5, PRKAR1A, LZTFL1, ARGLU1, UBE2E1, METTL4, DYNC1LI2, TMEM14A, GPBP1, LDAF1, TSPAN12, XPA, BCAS2, MOCS2, SRSF11,
ERP44, EIF1AX, AKAP7, YPEL5, DSTN, ZBTB26, FMO4, PPP3CB, RWDD4, GPR160, BECN1, DNAI7, USP1, MFF, DTNBP1, ABI1, UPF3B, MARCHF7, C1D, IFT57, TMEM168, ENPP4, UBE2D1, BTF3, CCDC68
